glycophagy (GO:0061723)
Mus musculus, miEAA, GO Annotations indirect mature

microRNAs (15):
- mmu-miR-10a-5p
- mmu-miR-10b-5p
- mmu-miR-1195
- mmu-miR-1199-5p
- mmu-miR-124-3p
- mmu-miR-301b-3p
- mmu-miR-3064-3p
- mmu-miR-3075-5p
- mmu-miR-3089-5p
- mmu-miR-3109-3p
- mmu-miR-339-5p
- mmu-miR-5135
- mmu-miR-665-3p
- mmu-miR-706
- mmu-miR-804
